Organism: Homo sapiens
Source: Alliance of Genome Resources disease annotations
Evidence codes: IEP expression pattern

Associated genes (3):
- CCR5 (C-C motif chemokine receptor 5): marker, IEP PMID:16159632
- IL6 (interleukin 6): marker, IEP PMID:10487957
- TNF (tumor necrosis factor): marker, IEP PMID:10487957

Disease: keratoconjunctivitis sicca
Drying and inflammation of the conjunctiva as a result of insufficient lacrimal secretion. When found in association with XEROSTOMIA and polyarthritis, it is called SJOGREN'S SYNDROME.
Identifier: DOID:12895
Synonyms: KCS
Parent terms: is a dry eye syndrome; is a keratoconjunctivitis
